GO term: dTMP kinase activity
Species: Aspergillus nidulans FGSC A4
Database: Gene Ontology annotations
Description: Catalysis of the reaction: dTMP + ATP = dTDP + ADP.
Identifier: GO:0004798
Synonyms: thymidylate kinase activity
Parent terms: is a deoxynucleoside phosphate kinase activity, ATP as phosphate donor
Aspect: molecular function
Evidence codes: IBA biological aspect of ancestor; IEA electronic annotation

Genes annotated directly (1):
- ANIA_08213 (bifunctional thymidylate/uridylate kinase): enables, IBA; IEA
